establishment of protein localization (GO:0045184)
Danio rerio, FishEnrichr library GO Biological Process GeneRIF Predicted zscore

Set type: genes predicted for the term from their co-expression with genes already linked to it

Genes (76):
ackr3b, gli2a, col18a1a, prpf8, hmcn2, fbn3, cdh2, myh10, tie1, ajuba, dld, net1, foxc1a, flt4, ephb4a, yap1, prdm5, sox7, smo, cdh5, krt8, mmp15b, wee1, klf6a, smarca4a,
ehd1b, vclb, dag1, wnt5b, frem1b, notch1b, jam3b, egfl7, pdgfra, jun, cyp26b1, id1, gli2b, akt2, cemip2, kdr, eng, ephb4b, wls, ybx1, foxc1b, flt1, dusp6, notch3, sox9a,
sulf1, fermt2, erbb2, myo1b, ccdc80, tbx2b, cdon, boc, lamb1a, rock2a, plod1a, fgfr1a, sox18, igf2bp1, nusap1, creb3l2, gpc4, aspm, fzd7a, spry4, cad, adgra2, amotl2a, vangl2, gspt1l,
fgfr2
